WAY-630084
Homo sapiens, Probes & Drugs

Targets (7):
- MAPT (microtubule associated protein tau): biochemical pActivity 4.7
- MAPK1 (mitogen-activated protein kinase 1): biochemical pActivity 4.9
- CASP7 (caspase 7): biochemical pActivity 4.6
- KMT2A (lysine methyltransferase 2A): biochemical pActivity 4.5
- MEN1 (menin 1): biochemical pActivity 4.5
- CASP1 (caspase 1): biochemical pActivity 4.6
- TGR: biochemical pActivity 4.3
